# increased intramyocellular lipid droplets

Organism: Homo sapiens
Source: Harmonizome dataset HPO Gene-Disease Associations
Set type: phenotype
Association: gene-phenotype associations by mapping disease genes to disease phenotypes
Measurement: association by data aggregation

An abnormal increase in intracellular lipid droplets In a muscle. The number and size of these drops can increase with somd disorders of lipid metabolism affecting muscle. See pmid 20691590 for histological images. (Human Phenotype Ontology, HP_0012240)

Genes (13):
COX10, COA5, TACO1, COX6B1, SDHA, AFG3L2, ISCU, COQ8A, SDHAF1, PET100, COX20, COX14, FASTKD2

Link: http://compbio.charite.de/hpoweb/showterm?id=HP:0012240
